microRNA set: eyelid development in camera-type eye (GO:0061029)
Species: Homo sapiens
Database: miEAA, GO Annotations indirect mature

microRNAs (213):
hsa-let-7f-5p, hsa-miR-1-3p, hsa-miR-103a-3p, hsa-miR-106b-5p, hsa-miR-10a-3p, hsa-miR-10b-5p, hsa-miR-1185-5p, hsa-miR-1193, hsa-miR-1207-5p, hsa-miR-122b-3p, hsa-miR-1252-3p, hsa-miR-1271-3p, hsa-miR-128-3p, hsa-miR-129-5p, hsa-miR-1294, hsa-miR-136-3p, hsa-miR-145-5p, hsa-miR-148b-3p, hsa-miR-149-5p, hsa-miR-151a-3p, hsa-miR-15a-3p, hsa-miR-15a-5p, hsa-miR-15b-5p, hsa-miR-16-1-3p, hsa-miR-16-5p,
hsa-miR-181a-5p, hsa-miR-186-5p, hsa-miR-187-5p, hsa-miR-193a-5p, hsa-miR-195-5p, hsa-miR-197-3p, hsa-miR-206, hsa-miR-21-3p, hsa-miR-210-3p, hsa-miR-2115-3p, hsa-miR-212-3p, hsa-miR-214-3p, hsa-miR-214-5p, hsa-miR-218-5p, hsa-miR-221-3p, hsa-miR-222-3p, hsa-miR-223-5p, hsa-miR-2392, hsa-miR-24-3p, hsa-miR-2467-3p, hsa-miR-25-3p, hsa-miR-296-3p, hsa-miR-300, hsa-miR-302b-5p, hsa-miR-302c-5p,
hsa-miR-302d-5p, hsa-miR-3065-5p, hsa-miR-30a-5p, hsa-miR-31-3p, hsa-miR-3121-3p, hsa-miR-3143, hsa-miR-3162-3p, hsa-miR-32-5p, hsa-miR-3202, hsa-miR-320a-3p, hsa-miR-320e, hsa-miR-329-3p, hsa-miR-338-5p, hsa-miR-339-5p, hsa-miR-33a-5p, hsa-miR-33b-3p, hsa-miR-33b-5p, hsa-miR-34a-5p, hsa-miR-3529-3p, hsa-miR-3605-5p, hsa-miR-361-5p, hsa-miR-3619-5p, hsa-miR-362-3p, hsa-miR-363-3p, hsa-miR-3662,
hsa-miR-367-3p, hsa-miR-3678-3p, hsa-miR-3679-5p, hsa-miR-3689d, hsa-miR-376a-5p, hsa-miR-381-3p, hsa-miR-3941, hsa-miR-3960, hsa-miR-3973, hsa-miR-424-5p, hsa-miR-4257, hsa-miR-4270, hsa-miR-4287, hsa-miR-4316, hsa-miR-433-3p, hsa-miR-4436b-3p, hsa-miR-4441, hsa-miR-4467, hsa-miR-4469, hsa-miR-4476, hsa-miR-449a, hsa-miR-449b-5p, hsa-miR-4524a-5p, hsa-miR-4524b-5p, hsa-miR-4528,
hsa-miR-455-3p, hsa-miR-455-5p, hsa-miR-4632-5p, hsa-miR-466, hsa-miR-4672, hsa-miR-4685-3p, hsa-miR-4698, hsa-miR-4713-5p, hsa-miR-4728-3p, hsa-miR-4760-3p, hsa-miR-4760-5p, hsa-miR-4763-3p, hsa-miR-4789-5p, hsa-miR-495-3p, hsa-miR-497-5p, hsa-miR-5003-5p, hsa-miR-503-5p, hsa-miR-505-3p, hsa-miR-520h, hsa-miR-539-5p, hsa-miR-543, hsa-miR-548a-5p, hsa-miR-548aa, hsa-miR-548ab, hsa-miR-548ac,
hsa-miR-548ad-5p, hsa-miR-548ae-5p, hsa-miR-548ak, hsa-miR-548am-5p, hsa-miR-548ap-3p, hsa-miR-548ap-5p, hsa-miR-548aq-5p, hsa-miR-548ar-5p, hsa-miR-548as-5p, hsa-miR-548au-5p, hsa-miR-548ay-5p, hsa-miR-548b-5p, hsa-miR-548bb-3p, hsa-miR-548bb-5p, hsa-miR-548c-3p, hsa-miR-548c-5p, hsa-miR-548d-3p, hsa-miR-548d-5p, hsa-miR-548h-3p, hsa-miR-548h-5p, hsa-miR-548i, hsa-miR-548j-5p, hsa-miR-548o-5p, hsa-miR-548t-3p, hsa-miR-548v,
hsa-miR-548w, hsa-miR-548y, hsa-miR-548z, hsa-miR-550a-3-5p, hsa-miR-550a-5p, hsa-miR-550b-2-5p, hsa-miR-559, hsa-miR-5688, hsa-miR-574-5p, hsa-miR-580-3p, hsa-miR-603, hsa-miR-615-3p, hsa-miR-6165, hsa-miR-628-5p, hsa-miR-629-3p, hsa-miR-646, hsa-miR-6514-3p, hsa-miR-664b-5p, hsa-miR-671-5p, hsa-miR-6735-5p, hsa-miR-6743-3p, hsa-miR-675-3p, hsa-miR-6754-5p, hsa-miR-6768-5p, hsa-miR-6793-3p,
hsa-miR-6808-5p, hsa-miR-6811-3p, hsa-miR-6814-5p, hsa-miR-6820-5p, hsa-miR-6838-5p, hsa-miR-6851-5p, hsa-miR-6867-3p, hsa-miR-6867-5p, hsa-miR-6876-5p, hsa-miR-6879-5p, hsa-miR-6893-5p, hsa-miR-6894-5p, hsa-miR-7-1-3p, hsa-miR-7-2-3p, hsa-miR-711, hsa-miR-7113-3p, hsa-miR-7154-3p, hsa-miR-7154-5p, hsa-miR-761, hsa-miR-765, hsa-miR-766-5p, hsa-miR-7843-5p, hsa-miR-7844-5p, hsa-miR-7847-3p, hsa-miR-7854-3p,
hsa-miR-8060, hsa-miR-8061, hsa-miR-8072, hsa-miR-8075, hsa-miR-8485, hsa-miR-873-5p, hsa-miR-874-3p, hsa-miR-885-3p, hsa-miR-92a-3p, hsa-miR-92b-3p, hsa-miR-940, hsa-miR-98-3p, hsa-miR-98-5p
